aplastic/hypoplastic toenail
Homo sapiens, Harmonizome dataset HPO Gene-Disease Associations

Absence or underdevelopment of the toenail. (Human Phenotype Ontology, HP_0010624)

Link: http://compbio.charite.de/hpoweb/showterm?id=HP:0010624
Set type: phenotype
Association: gene-phenotype associations by mapping disease genes to disease phenotypes
Measurement: association by data aggregation

Genes (66):
ARHGAP31 ARID1A ARID1B BAZ1B BCR CLIP2 COL11A1 COL7A1 CPT2 CRKL CTC1 DKC1 DOCK6 ELN EOGT EVC EVC2 EZH2 FGFR1 FIG4 GDF5 GJB2 GJB6 GTF2I GTF2IRD1
HOXA13 HRAS LBR LIG4 LIMK1 LMNA LMX1B LRP4 MAPK1 MMP1 MSX1 NHP2 NOG NOP10 NOTCH1 NSD1 NSUN2 PORCN RBPJ RFC2 RIPK4 RTEL1 SHANK3 SHOC2 SHOX
SLC35D1 SMARCA4 SMARCB1 SMARCE1 SOX11 TBL2 TBX3 TBX4 TCTN3 TERC TERT TINF2 USB1 WNT7A WRAP53 ZMPSTE24
